c33a
Homo sapiens, Harmonizome dataset GeneRIF Biological Term Annotations

Set type: biological term
Association: gene-biological term associations from literature-supported statements describing functions of genes
Measurement: association by literature curation

Genes (9):
AMH, IGF1R, IL18R1, INSR, RBL1, RBL2, TLR9, TP53, XIAP
